GO term: regulation of canonical Wnt signaling pathway
Species: Xenopus tropicalis
Database: Gene Ontology annotations
Description: Any process that modulates the rate, frequency, or extent of the Wnt signaling pathway through beta-catenin, the series of molecular signals initiated by binding of a Wnt protein to a frizzled family receptor on the surface of the target cell, followed by propagation of the signal via beta-catenin, and ending with a change in transcription of target genes.
Identifier: GO:0060828
Synonyms: regulation of canonical Wnt receptor signaling pathway; regulation of canonical Wnt receptor signalling pathway; regulation of canonical Wnt-activated signaling pathway; regulation of Wnt receptor signaling pathway through beta-catenin
Parent terms: is a regulation of Wnt signaling pathway
Regulates: regulates canonical Wnt signaling pathway
Child terms with annotated genes: negative regulation of canonical Wnt signaling pathway (44); positive regulation of canonical Wnt signaling pathway (24)
Aspect: biological process
Evidence codes: IBA biological aspect of ancestor; IEA electronic annotation; IGI genetic interaction; ISS sequence or structural similarity

Genes annotated directly (4):
- znf703 (zinc finger protein 703): acts upstream of or within, ISS
- nkd1 (naked cuticle homolog 1): acts upstream of or within, IGI with ppp2r3a PMID:16567647
- cdk14 (cyclin-dependent kinase 14): acts upstream of or within, ISS
- ppp2r3a (protein phosphatase 2 regulatory subunit B''alpha): acts upstream of or within, IGI with nkd1 PMID:16567647 | involved in, IBA

Genes annotated directly: acts upstream of or within, IEA (5):
gskip, rnf14.2, rnf14.3, rnf14.4, rnf14.5

Genes annotated directly: involved in, IBA (7):
- ccny (cyclin Y)
- ccnyl1 (cyclin Y like 1)
- wwtr1 (WW domain containing transcription regulator 1)
- amer2 (APC membrane recruitment protein 2)
- amer3 (APC membrane recruitment protein 3)
- amer1 (APC membrane recruitment protein 1)
- reck (reversion-inducing-cysteine-rich protein with kazal motifs)

Further genes annotated to more specific terms (64):
lypd6, tle1, dkkx, otud5, tmem88, tle4, axin2, LOC100493204, dab2, tmem131l, ctnnbip1, LOC116407834, rspo3, ppm1b, gpc3, gsk3b, sox17a, ptpro, frzb, axin1, nphp3, zranb1, wnt11, lzts2, vangl2,
notum, plekha4, LOC116406464, nphp4.2, csnk1g2, tmem170b, tle2, sdhaf2, lgr5, apc2, lgr4, apc, nphp4, dact3, draxin, rspo1, sfrp4, ppm1a, ubr5, tcf7l2, dkk1, stk3, caprin2, daam2, csnk1a1,
csnk1g1, rnf146, dkk2, tpbg, sox9, csnk1e, bambi, adgra2, rspo2, csnk1g3, znrf3, gsk3a, gpc5, dkk3
